Organism: Homo sapiens
Source: TransmiR v3, ChIP-seq

Level 1: binding at a predicted promoter (47):
hsa-mir-137, hsa-mir-7-3, hsa-mir-2682, hsa-mir-301b, hsa-mir-1302-3, hsa-mir-1343, hsa-mir-6787, hsa-mir-6819, hsa-mir-4687, hsa-mir-185, hsa-mir-8075, hsa-mir-1301, hsa-mir-12136, hsa-mir-4804, hsa-mir-422a, hsa-mir-6508, hsa-mir-12121, hsa-mir-5093, hsa-mir-486-1, hsa-mir-1302-10, hsa-mir-130b, hsa-mir-6079, hsa-mir-661, hsa-mir-7161, hsa-mir-4800,
hsa-mir-6501, hsa-mir-3615, hsa-mir-12135, hsa-mir-4522, hsa-mir-1538, hsa-mir-9986, hsa-mir-1234, hsa-mir-9898, hsa-mir-340, hsa-mir-4731, hsa-mir-563, hsa-mir-153-1, hsa-mir-152, hsa-mir-4793, hsa-mir-885, hsa-mir-3927, hsa-mir-6505, hsa-mir-3134, hsa-mir-564, hsa-mir-5696, hsa-mir-6859-2, hsa-mir-3150b

Level 2: binding at a promoter supported by high-throughput data (42):
hsa-mir-1229, hsa-mir-1253, hsa-mir-1268b, hsa-mir-191, hsa-mir-26b, hsa-mir-3115, hsa-mir-3680-1, hsa-mir-425, hsa-mir-4485, hsa-mir-4519, hsa-mir-4651, hsa-mir-4658, hsa-mir-4672, hsa-mir-4688, hsa-mir-4707, hsa-mir-4729, hsa-mir-4738, hsa-mir-4795, hsa-mir-5001, hsa-mir-5006, hsa-mir-5091, hsa-mir-548a-3, hsa-mir-548aq, hsa-mir-550a-1, hsa-mir-5582,
hsa-mir-576, hsa-mir-6124, hsa-mir-630, hsa-mir-6516, hsa-mir-6778, hsa-mir-6802, hsa-mir-6803, hsa-mir-6804, hsa-mir-6809, hsa-mir-6822, hsa-mir-6823, hsa-mir-6837, hsa-mir-6849, hsa-mir-6859-3, hsa-mir-6882, hsa-mir-7111, hsa-mir-939

Transcription factor: ZBED4 (zinc finger BED-type containing 4)
